TCF12 (transcription factor 12)
Homo sapiens, ChEA3 tissue library, circulatory

Content: genes co-expressed with the factor in samples of this tissue

Co-expressed genes (300):
RPS6KA3 SMARCAD1 RC3H2 PBRM1 SCYL2 CAMSAP2 ZMYM4 PDS5A GTF2I BMPR2 PLEKHA8 MECOM ARPP19 TIA1 STAU2 WASHC4 DDX6 PKN2 TJP1 USP6NL FNBP1L IDE ATF2 NSD1 PRKD3
CGGBP1 ERAP1 CSNK1G1 CPSF2 AQR PRKACB EIF4G2 EXOC5 ZNF518B BTBD7 TBC1D5 USP25 CDC42BPA TP53INP1 NCOA4 FNDC3A CTNND1 DESI2 GNAQ DIP2B FBXO28 RAPGEF2 INTS8 PTK2 ATE1
PHF6 CLCN3 KDM3B ZDHHC21 TNKS2 SPTLC2 RP11-382A20.3 ZKSCAN1 TMOD3 TCF4 FGD6 HMG20A GTF3C4 STX6 SP1 KLF3 CBL WDR11 ZEB1 KIF2A TACC1 SNTB2 DNAJC13 GABPA PUM1
REST SNRK SF3B1 TFPI LIMS1 CCNJ CNOT6 LNX2 ZNF286A KIF5B VEZT POGK ATXN7L3B LRRC8C DPP8 CLPX ANKRD17 GTF3C3 ZNF146 CSNK1A1 APPBP2 UTRN PRR14L XPO4 CTTNBP2NL
ATF6 SMAD5 SHE CLASP1 ZNF24 ZFP62 CDYL2 FYTTD1 ZNF532 IPO7 TMCC1 FZD4 MAT2B YTHDC2 RHOBTB1 ZNF521 PPP4R3B UHRF2 SRPK2 APC ARHGAP31 MEX3C TNPO1 ARFGEF1 ZNF770
TPP2 TEK SLF2 DLC1 PIK3C2A CDK17 SH3D19 DOCK9 MPDZ ARHGEF12 GNB4 DOCK1 AGPS EOGT PPFIBP1 KLHL9 USP48 ZNF260 SNAP23 DPY19L4 MAPK8 TMEM245 ITPRID2 CDK13 PHACTR2
IGF2BP3 FOXO1 PKIA RBFOX2 PTPRD NOX4 RANBP6 ZNF711 FBXW2 AGPAT5 ZNF664 ICE2 CARD8 ARHGAP29 PLD1 ELK4 GARRE1 TMEM123 FRYL VEZF1 GPBP1L1 PPP6R3 LCORL RSPRY1 AKT3
WDR82 ZDHHC2 FRMD4B MAPK1 AFDN ZNF609 STOM ZBTB33 FAT4 PTPRK WWC2 MGAT4A PTPRB CSDE1 THSD7A CACUL1 SPIN1 WDFY3 NUP153 MTMR6 MBNL2 CDC5L RB1 ZNF608 CADPS2
NLK SASH1 SWAP70 MBTD1 CREB1 ZKSCAN8 CHM NUDT21 CHD7 PPM1D SPAST IRAK4 ANKRD50 ZNF322 MATR3 TRIP12 DOCK4 UBXN7 ADAM17 NHSL2 ITPR2 DDHD2 CALCRL RNF146 USP31
SUPT20H DDX3X CTNNB1 ZBTB34 ZDHHC13 ZNF507 CGNL1 ZFR SH3BGRL2 PCM1 ZNF33B EIF2A SIKE1 TRIM5 RAB30 ZBTB26 CEP170 CCDC50 ST6GALNAC3 TOP2B LRP6 RNF169 JCAD SPOP YPEL2
MYO5A SH3GLB1 TAL1 NAA30 TBC1D9 GLCE FAR2 KLHL4 DIXDC1 SHROOM4 RAPGEF5 APAF1 UVRAG ANO6 DENND4C RHOT1 SBNO1 PDS5B IPO11 LRIG3 MMRN1 PTBP3 HEATR5B TNKS RBM27
EXOC6 FHIP2A ZNF678 PPP1R3B SP3 ZNF318 PHF14 CCDC117 CDC27 PELI2 PIK3R4 CUL5 MAN1A2 HIP1 PLEKHG1 VIRMA PCGF3 ARL5B NFIB IQGAP1 MYO6 LAMB1 SLC16A1 AGO1 BAZ1B
